Organism: Homo sapiens
Source: KEA3, PhosphoNetworks.rawKSI library
Content: substrates found on protein microarrays (PhosphoNetworks)

Substrates (308):
ABI2, TRIM26, SART3, SPEG, NUP35, NCOA4, RBM46, PSMA6, CAT, ASPSCR1, ZDHHC5, LAS1L, POU6F1, R3HDM2, CKMT1B, GPBP1L1, IKZF1, XRCC4, GDI2, LZTS3, RIN3, MAGEA4, KHDRBS2, ETV7, CDK6,
MITF, NELFA, UBE2A, MED28, TK1, ECI2, CIAO1, MAGED1, MBNL3, ZNF765, BATF, CRIP2, ASCC1, ARID3A, CSRP1, KHDC4, POLR1D, NUDT3, EXOSC7, RNH1, SUMO4, ZNF784, RGCC, LARP4, CSAG2,
GTF2IRD2, NCBP2, AK2, GPATCH3, ZHX2, TSC22D4, ZFP36, ANKS1A, TIA1, MRPL10, NAP1L1, NRIP2, CC2D1A, BTBD1, MYRF, OTUD7B, CSRP3, TFPT, ERCC6L, MIS18BP1, EBF4, IRF3, SSBP4, DRG1, ACAP2,
RCHY1, MEIS2, CCDC97, RXRG, DAZAP1, CAMKK1, GATA3, ZSCAN18, EEF1B2, THUMPD1, KHDRBS3, BUB3, C19orf25, KLHL29, XPO1, PIR, ASAP3, POLR3K, PPP2R5D, CDK2AP1, ZNF280D, VHL, ZBTB18, MCM7, TERF2IP,
PPP1R8, HNRNPUL1, PITX1, CKM, UBE2I, MTA1, ZNF414, TPI1, POLK, LINC00471, AKT3, EIF4H, PSIP1, ZBTB4, CARHSP1, MLX, EXOSC1, SLC4A1AP, HCLS1, PFKM, SRF, YWHAH, PPP1R13L, NRIP3, FOXN3,
TULP3, PCBP2, SMC3, RBM12, CRABP2, ARAP1, CENPS, UBE2B, VAMP3, RCC1, NUCLEOLIN, AFF4, SRA1, EIF4B, RELL2, EIF4ENIF1, PPIE, RBM17, HSF1, SOD1, MRPS12, DDX39A, LARP6, TRIM29, TINF2,
ASAP2, PSMC3, DUS3L, PQBP1, ETS1, RABL3, NOC2L, DDX4, RUVBL2, RAB18, CCDC25, ASCC3, NCAPG, CSDC2, RNF2, EIF4A3, KCNIP4, EEF1D, TRIM24, SSBP3, ZHX3, NUDCD3, SP100, PHAX, RUNX1T1,
NECAB1, TBC1D22A, PCBD1, CSDE1, POLL, UTP18, SAP30BP, UPK3A, PRDM10, ZHX1, DMWD, SNRPE, EXOSC3, SMAD4, METTL3, ZNF428, TCEAL6, LIG1, WDR45B, BFAR, HSPA2, SSX4, QKI, LDHD, DYNC1I1,
PARK7, UBE2K, CBX1, SRXN1, PNKP, ZCCHC14, TRIP6, TAF6, MEF2A, BCL3, POP7, SMAD7, RBM38, MAGEA9, S100A11, ZYX, CHGB, TAGLN2, ZKSCAN3, KDM5C, TFAP2C, FAM110D, PAGE4, RBBP8, KHNYN,
TOX, MDM2, TNIK, TRIP10, SOX10, TRIM28, RBM42, CAMK1D, TRMO, MEOX1, PSPC1, FAM110A, DNMT3A, CPTP, JAZF1, CTTN, PRDX1, CBL, GPBP1, JADE1, PIK3C3, ATF2, SMARCE1, EZH1, HLCS,
MAPK12, PAQR8, ZBTB44, PDLIM5, EIF4A2, PAXBP1, NRBP1, HIRIP3, ZCCHC8, BAX, LZTFL1, SF3B4, KLF3, SERBP1, DDX50, FIP1L1, LRRFIP1, WWTR1, NUDT4, RNF114, MAX, SNUPN, HHAT, TRIM40, NUDT21,
AGGF1, MAGEA6, KCNIP2, PRMT6, NMRAL1, NSUN3, TDP2, ZC3H7A, MEF2D, EP400, XRCC1, PKNOX1, FBP1, SF1, SMPX, SPAG7, CSTF2T, SSX2, PHF1, UBXN1, MED16, RPA2, XPA, KDM5D, MDM4,
SSX3, RPA1, SRRM3, PRKAR1A, KAT5, NFATC4, DNAJB2, POLR1C

Kinase: DYRK2 (dual specificity tyrosine phosphorylation regulated kinase 2)
